Gene set: SK-BR-3
Species: Homo sapiens
Database: Enrichr library DepMap WG CRISPR Screens Broad CellLines 2019
Set type: genes whose CRISPR knockout reduces the fitness of a cancer cell line
Resource: https://depmap.org/

Genes (484):
ACTR5, ADNP, ADORA2A, ADSS2, AHCYL1, AHSA1, AKR7A3, AKT1, ALG12, AMBRA1, AMD1, ANKRD17, AP1B1, AP1G2, AP3B1, APC, ARF1, ARHGEF40, ARHGEF7, ARID1A, ARL5C, ARMC5, ARPP19, ASB3, ASB6,
ASCC2, ASF1B, ASH1L, ASPM, ATIC, ATP5F1A, ATP5PB, ATP5PF, ATP5PO, ATP6V0D1, ATXN7L3, AXIN1, AZIN1, BAK1, BCDIN3D, BCL9L, BECN1, BIRC6, BLOC1S2, BLTP2, BOLA2, BORCS5, BORCS7, BORCS8, BPTF,
BRD8, BRMS1, C17orf58, C19orf25, C1orf74, C1QTNF1, C8orf76, CACNA1G, CAD, CAMLG, CAND1, CAPS, CASC3, CASS4, CCDC12, CCDC144A, CCDC51, CCDC78, CCNE1, CCNF, CD2BP2, CDCA3, CDK12, CDK4, CEBPB,
CEBPE, CEP55, CEP68, CERS2, CHLSN, CIT, CLEC18B, CLK2, CLPB, CMTR2, CNEP1R1, COG6, COG7, COPS7A, COPS9, CORO6, COX11, COX18, CR1L, CRAMP1, CREB1, CRTC2, CSDE1, CSH2, CTBP2,
CTDNEP1, CTU1, CWC25, CYB5R4, DCAF15, DDI2, DDN, DDX39B, DERL2, DHX29, DIDO1, DLG5, DLST, DLX3, DMRTA2, DNAJA1, DNAJA2, DNAJC13, DNAJC5G, DNAJC7, DND1, DPF2, DPPA2, DUSP8, DYRK1A,
EED, EGLN2, ELOF1, ELOVL1, EMC2, EMC6, EP300, EPC1, EPC2, ERBB2, ERBB3, ESPN, ESRP2, EXOC2, FAAP20, FAM110D, FAM161B, FBXL18, FBXO3, FBXW11, FCHO2, FDX1, FECH, FIMP1, FLII,
FOXA1, FOXL2, FPGS, FRG1, FSCN2, GALK1, GART, GATA3, GBE1, GEMIN2, GET4, GFPT1, GLRX3, GNG5, GNPNAT1, GOLGA6B, GOLGA6L6, GPAT2, GPATCH8, GPR61, GRHL1, GRHL2, GRK2, GRK6, GSDMB,
GTF2F1, GTF3C3, H1-2, H1-3, H1-4, H2AC12, H2AC14, H2AC18, H2BC10, H2BC15, H2BC3, H2BC5, HAP1, HAPLN2, HEXIM1, HEY1, HNRNPA2B1, HNRNPF, HS6ST1, HSD11B1L, HSP90AB1, HTT, IDH3A, IER3, IER3IP1,
IFNLR1, IMPDH1, INTS12, IREB2, IST1, ITGAV, ITGB5, JAGN1, JPH4, KCNA10, KCTD10, KDSR, KIF20A, KLF7, KMT2B, KMT2D, KNTC1, KPNA6, KRAS, KRT16, KRT31, KRT33A, KRT6A, KRT7, KRTAP1-3,
KRTAP10-9, KRTAP15-1, KRTAP17-1, KRTAP2-4, KRTAP4-11, KRTAP4-3, KRTAP4-7, KRTAP4-8, KRTAP9-8, KRTAP9-9, KXD1, LAMTOR1, LENG1, LGALS9B, LIMS1, LIN52, LIN7C, LPAR2, LRRC3C, LSM10, LST1, LTB4R, LTB4R2, LUC7L2, MAEA,
MAFF, MAPKAP1, MARCHF5, MEN1, MIB1, MIDN, MIEN1, MINDY2, MNT, MOK, MPHOSPH6, MPND, MRPL22, MRPL44, MRPS28, MT2A, MTF1, MTHFD1, MTMR6, MTRF1L, MTSS1, MYO18A, MYO9B, NAA30, NCOA4,
NCOR2, NDUFB3, NDUFB9, NDUFS8, NEMF, NFYA, NIPBL, NKX2-5, NPIPA5, NUP37, NUP50, OAZ1, OGDH, OGFOD1, OR2A1, OR4N2, OVOL2, OXA1L, P3H4, PABIR1, PAICS, PAK2, PALM, PCNX3, PDCD6IP,
PDCL, PEX1, PFAS, PFDN4, PGLS, PGP, PIGS, PIK3CA, PIM3, PLEKHN1, PLXNC1, PNISR, POTEI, PPME1, PPP1R1B, PPP6R3, PREX1, PRP4K, PRPF39, PRRC2C, PSMD9, PTMA, PTP4A1, PTP4A2, PXN,
RAB10, RAB11A, RAB4A, RAB7A, RAD1, RAP2A, RARA, RBFOX3, RBM18, RBM38, RDH10, REC8, RER1, RFC1, RFK, RHPN1, RING1, RNASE13, RNF126, RNF139, RPIA, RPL26L1, RRAGA, RRAGC, RREB1,
RXRA, SAMD4B, SAP130, SCAF11, SCRT1, SEPHS1, SGCE, SH3GL1, SH3RF2, SIAH1, SLC16A3, SLC20A1, SLC20A2, SLC25A19, SLC25A22, SLC39A10, SLC3A2, SLC4A5, SLC4A7, SLC7A1, SLC7A11, SLX1A, SMARCA4, SMARCA5, SMG8,
SNAPIN, SNRPA, SNRPB2, SP2, SPDEF, SPTLC2, SRD5A3, SREK1, SRM, SRRD, SSH2, STEAP3, STT3B, STX4, STXBP3, SUDS3, SUPT20H, SUPT7L, SUZ12, TADA1, TADA2B, TAF5L, TAF6L, TBC1D22B, TBC1D28,
TBC1D29P, TBL1XR1, TBP, TEAD3, TEAD4, TEF, TEFM, TFAP2C, TFAP2D, TFAP4, TFG, TFPT, THRA, TIE1, TIGD1, TIPRL, TLCD1, TM2D2, TMEM167A, TMEM208, TMEM240, TMEM97, TP53I13, TP53I3, TPK1,
TPM4, TRAF4, TRAPPC2L, TREML2, TRIM49C, TRIP12, TRIR, TRIT1, TRPS1, TSSK4, TULP1, TVP23C, TYMS, UBA6, UBE2F, UBE2J2, UBE2O, UBE2R2, UBE2W, UBE3D, UCHL5, UMPS, UNC119, USE1, USH1G,
USP17L5, USP19, USP35, UTP6, UVRAG, UXS1, VAC14, VAPB, VCPIP1, VPS36, VPS39, WAPL, WBP1L, WDR48, WDR59, WDR81, WDR88, WDR91, WWTR1, YAP1, YWHAG, YWHAZ, ZBTB40, ZBTB7A, ZC3H11A,
ZC3H3, ZC3HC1, ZFHX4, ZFP36L2, ZFR, ZMIZ1, ZNF281, ZNF511, ZPBP2
